positive regulation of blood microparticle formation (GO:2000334)
Mus musculus, miEAA, GO Annotations indirect mature

microRNAs (7):
- mmu-miR-125b-5p
- mmu-miR-19a-3p
- mmu-miR-201-5p
- mmu-miR-296-3p
- mmu-miR-298-5p
- mmu-miR-29a-3p
- mmu-miR-351-5p
